Organism: Mus musculus
Source: Gene Ontology annotations
Aspect: cellular component
Evidence codes: IBA biological aspect of ancestor; IEA electronic annotation; ISO sequence orthology

Genes annotated directly (3):
- Btf3 (basic transcription factor 3): part of, IBA; ISO
- Naca: part of, IEA; ISO
- Nacad (NAC alpha domain containing): part of, IEA

GO term: nascent polypeptide-associated complex
A heterodimeric protein complex that can reversibly bind to ribosomes, and is located in direct proximity to newly synthesized polypeptide chains as they emerge from the ribosome.
Identifier: GO:0005854
Synonyms: NAC; NACA
Parent terms: is a protein-containing complex; part of cytoplasm
